GO0048185 activin binding
Homo sapiens, miEAA, miRWalk GO mature

microRNAs (44):
- hsa-let-7a-5p
- hsa-let-7b-5p
- hsa-let-7c-5p
- hsa-miR-100-5p
- hsa-miR-101-3p
- hsa-miR-103a-3p
- hsa-miR-10a-5p
- hsa-miR-122-5p
- hsa-miR-124-3p
- hsa-miR-130a-3p
- hsa-miR-130b-3p
- hsa-miR-140-3p
- hsa-miR-141-3p
- hsa-miR-148a-3p
- hsa-miR-15a-5p
- hsa-miR-15b-5p
- hsa-miR-16-5p
- hsa-miR-181a-5p
- hsa-miR-182-5p
- hsa-miR-186-5p
- hsa-miR-192-5p
- hsa-miR-193b-3p
- hsa-miR-194-5p
- hsa-miR-197-3p
- hsa-miR-19b-3p
- hsa-miR-200c-3p
- hsa-miR-21-5p
- hsa-miR-210-3p
- hsa-miR-215-5p
- hsa-miR-216a-5p
- hsa-miR-217-5p
- hsa-miR-218-5p
- hsa-miR-24-3p
- hsa-miR-25-3p
- hsa-miR-26b-5p
- hsa-miR-320a-3p
- hsa-miR-335-5p
- hsa-miR-375-3p
- hsa-miR-424-5p
- hsa-miR-505-5p
- hsa-miR-7-5p
- hsa-miR-9-5p
- hsa-miR-92a-3p
- hsa-miR-98-5p
